microRNA set: P-type calcium transporter activity involved in regulation of cardiac muscle cell membrane potential (GO:0086039)
Species: Homo sapiens
Database: miEAA, GO Annotations indirect mature

microRNAs (55):
hsa-let-7a-5p hsa-let-7b-5p hsa-let-7c-5p hsa-let-7f-5p hsa-miR-100-5p hsa-miR-1226-3p hsa-miR-142-3p hsa-miR-15b-5p hsa-miR-186-5p hsa-miR-197-3p hsa-miR-216b-3p hsa-miR-221-3p hsa-miR-223-5p hsa-miR-25-3p hsa-miR-26b-5p hsa-miR-30a-5p hsa-miR-30b-5p hsa-miR-30c-5p hsa-miR-30d-5p hsa-miR-30e-5p hsa-miR-31-5p hsa-miR-3133 hsa-miR-3157-3p hsa-miR-3171 hsa-miR-3185
hsa-miR-32-5p hsa-miR-329-3p hsa-miR-362-3p hsa-miR-3941 hsa-miR-4495 hsa-miR-4676-5p hsa-miR-4733-3p hsa-miR-4781-5p hsa-miR-4786-3p hsa-miR-4789-3p hsa-miR-484 hsa-miR-511-3p hsa-miR-548a-3p hsa-miR-548ar-3p hsa-miR-548az-3p hsa-miR-548e-3p hsa-miR-548f-3p hsa-miR-5582-3p hsa-miR-568 hsa-miR-575 hsa-miR-651-3p hsa-miR-671-5p hsa-miR-6884-3p hsa-miR-6886-3p hsa-miR-8485
hsa-miR-874-3p hsa-miR-92a-3p hsa-miR-92b-3p hsa-miR-938 hsa-miR-944
